spermatogenic failure 19
Mus musculus, Alliance of Genome Resources disease annotations

A spermatogenic failure that is characterized by autosomal recessive inheritance of sperm flagellar morphological abnormalities that has material basis in mutation in the CFAP43 gene on chromosome 10q25.

Identifier: DOID:0070170
Synonyms: SPGF19
Parent terms: is a autosomal recessive disease; is a spermatogenic failure
Evidence codes: IEA electronic annotation; TAS traceable author statement

Associated genes (1):
- Cfap43 (cilia and flagella associated protein 43): implicated, TAS (Cfap43<em1Fzh>) PMID:28552195; TAS (Cfap43<em2Fzh>) PMID:28552195 | implicated via orthology, IEA based on CFAP43 (Hsa)
